Gene list: 18691415-Table5d
Species: Homo sapiens
Database: Harmonizome dataset GeneSigDB Published Gene Signatures
Study: PMID:18691415
Link: http://genesigdb.org/genesigdb/signaturedetail.jsp?signatureId=18691415-Table5d
Set type: PubMedID
Association: gene-PubMedID associations by PubMedID of publication reporting gene signature
Measurement: association by data aggregation

Genes (82):
ABCC6, ADAMTS14, ADM2, APOBEC2, ARHGEF11, ARID1A, ATG101, ATP5MG, BCAS3, BMP10, C12orf43, CDC42EP4, CHD6, CNOT1, CRB1, CRELD2, CYSTM1, DUS3L, ELK1, EPN3, FAM124B, FAM3A, FGF21, FLYWCH1, HLA-E,
ID1, IGSF9B, INCENP, IQSEC3, ISG20L2, ITFG2, KCNG2, KCNH2, KIF2C, KLK11, KMT5C, LTBP4, MARK4, MRPL53, MSI2, OAZ3, OTOF, OTP, PCMTD2, PHLDB1, POLR1E, PPP1R15A, PRSS27, RASSF7, RNASEH2A,
RNF135, RPS23, SCO1, SERF2, SFRP1, SGCA, SGK2, SIX1, SLAMF1, SLC29A2, SLC32A1, SLC35G5, SNRPB, SP2, SPRY4, SUPT3H, SUSD4, TAOK2, TBC1D13, TCP10L, TFE3, TMEM161A, TMEM35A, TMEM54, TPCN1,
TSC22D2, UBA52, WNT10A, ZC3H12A, ZNF160, ZNF592, ZNF703
